# indanol dehydrogenase activity

Organism: Homo sapiens
Source: Gene Ontology annotations
Aspect: molecular function
Evidence codes: IDA direct assay; IEA electronic annotation

Catalysis of the reaction: indan-1-ol + NAD(P)+ = indanone + NAD(P)H + H+.

Genes annotated directly (3):
- AKR1B10 (aldo-keto reductase family 1 member B10): enables, IDA PMID:20837989
- AKR1C2 (aldo-keto reductase family 1 member C2): enables, IEA
- AKR1C1 (aldo-keto reductase family 1 member C1): enables, IEA

Identifier: GO:0047718
Parent terms: is a oxidoreductase activity, acting on the CH-OH group of donors, NAD or NADP as acceptor
